PFOCR Pathway Figure Associations 2024
Organism: Homo sapiens
Source: Harmonizome
Sets of genes/proteins extracted from pathway figures in research publications using optical character recognition, updated for 2024

## PMC2860235__F7
FunCoup subnetwork of candidate cancer gene RPA1 surrounded by functionally coupled known cancer genes (Pathway Figure Optical Character Recognition, )
Genes: CHFR, MUTYH, PMS2, SART3

## PMC2691779__F1
Schematic overview of the human tumour necrosis factor-related apoptosis-inducing ligand (TRAIL) apoptosis pathway (Pathway Figure Optical Character Recognition, )
Genes: ATM, BID, DIABLO, FADD, XIAP

## PMC10675221__F3
Direct targets of the ethyl acetate extract from decoction of Sargentodoxa cuneata (EAdSc) action on the NOD-like receptor signaling pathway (Pathway Figure Optical Character Recognition, )
Genes: IL2, MCU, SLA, TANK

## PMC10377641__F3
Leptin: A Heavyweight Player in Obesity-Related Cancers (Pathway Figure Optical Character Recognition, )
Genes: JAK2, STAT3, TF

## PMC2869512__F3
Signaling pathway for zinc prevention of atherosclerosis in monocytes/macrophages and vascular endothelial cells: a proposed hypothesis (Pathway Figure Optical Character Recognition, )
Genes: MT-CO2, CRP, ICAM1, IL18, TF, VCAM1

## PMC2474948__F1
Integration of the TGFB1 apoptotic signal by the lipid oxidation end-product 4-hydroxynonenal (Pathway Figure Optical Character Recognition, )
Genes: ATF2, SMAD4, SMAD7, TGFB1

## PMC11048531__F2
Combination of DSF/Cu and chemotherapeutic drugs sensitizes breast cancer (BC) cells and their stem cells by targeting various cellular and signaling mechanisms (Pathway Figure Optical Character Recognition, )
Genes: BAX, CD24, CD44, FOXP3, PGP, STAT3

## PMC10273736__F5
Review of Duhuo Jisheng decoction mechanisms in intervertebral disc degeneration in vitro and animal studies (Pathway Figure Optical Character Recognition, )
Genes: MT-CO2, TH, TNF

## PMC1798432__F8
Mitochondria contribute to LPS-induced MAPK activation via uncoupling protein UCP2 in macrophages (Pathway Figure Optical Character Recognition, )
Genes: ATF2, IFNG, TLR4

## PMC1995566__F7
Oxidative stress initiates a cascade of reactions leading to cell death via one or more sequences of molecular events (Pathway Figure Optical Character Recognition, )
Genes: BAD, BID, CASP3, CASP9, ENDOG

## PMC3055447__F4
A schematic diagram of pyramidal cells (triangular) and GABAergic interneurons (square) within the trisynaptic pathway of the hippocampus (Pathway Figure Optical Character Recognition, )
Genes: CA1, GCA, PNN

## PMC3134613__F6
Specificity in neuronal activity-regulated gene transcription (Pathway Figure Optical Character Recognition, )
Genes: BDNF, CLCA1, EPHB2, FOS, FOXO3

## PMC10381408__F4
Compound K Production: Achievements and Perspectives (Pathway Figure Optical Character Recognition, )
Genes: KLHL27, MAG, PGM2

## PMC3095674__F4
Procarcinogenic Effects of Cyclosporine A are Mediated through the Activation of TAK1/TAB1 Signaling Pathway (Pathway Figure Optical Character Recognition, )
Genes: BCL2, ECSIT, SST, TAB1, TRAF6

## PMC2268956__F3
The major pathways leading to apoptosis (Pathway Figure Optical Character Recognition, )
Genes: APAF1, BAX, BID, ENDOG, GAPDH, HTRA2

## PMC1579207__F3
Cadmium-induced regulation of SCFMet30 (Pathway Figure Optical Character Recognition, )
Genes: CD2, CDC34, SKP1

## PMC2610366__F1
Pathways involved in folate-dependent methionine transmethylation and transsulfuration (Pathway Figure Optical Character Recognition, )
Genes: CBS, MTHFR

## PMC1751493__F2
In normal prostate epithelial cells (a), TGFB binds to the TBRI and TBRII receptors, activating the SMAD signalling pathway and inducing the transcription of IGFBP-3 and other regulatory genes (Pathway Figure Optical Character Recognition, )
Genes: IGF1, IGFBP3, PI3

## PMC10179536__F9
Proposed diagram for the therapeutic effect of PRP improved bladder overactivity induced by OHD in rat model (Pathway Figure Optical Character Recognition, )
Genes: CD44, MTOR, SOX9

## PMC2395050__F1
PG-recycling pathway of the wild type (A) and trapping of anhMurNAc-tripeptide in an ampD mutant (B) (Pathway Figure Optical Character Recognition, )
Genes: DAP, MPI, MPL

## PMC2848014__F8
Proteomics Reveals Novel Oxidative and Glycolytic Mechanisms in Type 1 Diabetic Patients' Skin Which Are Normalized by Kidney-Pancreas Transplantation (Pathway Figure Optical Character Recognition, )
Genes: HSPB1, OTP, PPARA

## PMC1783691__F1
Differential Roles of Costimulatory Signaling Pathways in Type 1 Diabetes Mellitus (Pathway Figure Optical Character Recognition, )
Genes: APC, CD28, CD40, ICOS

## PMC11000312__F4
Mechanisms underlying SALL4 regulation and function in liver cancer (Pathway Figure Optical Character Recognition, )
Genes: CD44, EPCAM, KRT19, PTEN, SALL4, TNF

## PMC1193608__F8
Model of HAV interaction with the dsRNA-induced IRF-3 activation pathway (Pathway Figure Optical Character Recognition, )
Genes: IRF3, TANK, TBK1, TLR3

## PMC1361361__F7
Shp-1 mediates the anti-proliferative activity of TIMP-2 in human microvascular endothelial cells (Pathway Figure Optical Character Recognition, )
Genes: CDK2, CDK4, FGFR1, RECK, TIMP2

## PMC11312736__F7
Glycolysis/gluconeogenesis, pentose phosphate pathway, photosynthesis and sucrose and starch metabolism in zygotic embryos of Yucatan green dwarf and Mexican Pacific tall cultivars (Pathway Figure Optical Character Recognition, )
Genes: GAPDH, GPI, PDC

## PMC10548138__F1
Transduction and regulatory pathways of PI3K/Akt pathway (Pathway Figure Optical Character Recognition, )
Genes: INPP4B, PDK1, PDK2, PTEN

## PMC10836028__F9
Schematic figure showing that melatonin attenuates mechanical trauma-induced hepatic injury by inhibiting IP3R1-mediated MAMs formation via activating the melatonin receptor-ERK1/2-FoxO1 pathway (Pathway Figure Optical Character Recognition, )
Genes: FOXO1, GRP, VDAC1

## PMC2935201__F3
Platelets, Petechiae, and Preservation of the Vascular Wall (Pathway Figure Optical Character Recognition, )
Genes: BDNF, CTNNB1, EGF, EGFR, VEGFA

## PMC10143138__F2
Osteoblast cellular cholesterol homeostasis (Pathway Figure Optical Character Recognition, )
Genes: HMGCR, LDLR, TG

